decreased protein localization to linear element at meiotic recombination hotspot
Schizosaccharomyces pombe, PomBase single-locus phenotype annotations

A cell phenotype in which the localization of a protein to linear elements is decreased at one or more meiotic recombination hotspots.

Identifier: FYPO:0007657
Synonyms: decreased linear element chromatin binding at meiotic DNA double-strand break hotspots; decreased protein localisation to linear element at meiotic recombination hotspot; reduced protein localization to linear element at meiotic recombination hotspot
Parent terms: is a decreased protein localization to linear element

Genes whose perturbation gives this phenotype (1):
- rec8 (meiotic cohesin complex kleisin subunit Rec8): rec8delta (deletion, Chromatin immunoprecipitation experiment) PMID:23395004
